Renal failure NOS
Homo sapiens, Enrichr library PheWeb 2019

Set type: genes mapped to variants associated with a trait
Resource: http://pheweb.sph.umich.edu/

Genes (17):
HIVEP3 LRRC7 TP53BP1 CDKAL1 EFNA5 NMBR NTM SULF2 POU4F1 TMTC1 NMNAT2 TLE4 PDIA3 TSNARE1 UQCRFS1 TMIE MAP1A
